TG(22:4(7Z,10Z,13Z,16Z)/20:4(8Z,11Z,14Z,17Z)/22:5(4Z,7Z,10Z,13Z,16Z))
Homo sapiens, Harmonizome dataset HMDB Metabolites of Enzymes

Link: http://www.hmdb.ca/metabolites/HMDB54866
Set type: metabolite
Association: protein-metabolite associations by manual literature curation
Measurement: association by literature curation

Genes (34):
CPT1A APOE DGAT2 PLB1 APOC3 MOGAT3 LIPC MOGAT2 DGAT1 APOA1 CEL CD36 LIPF APOA5 MGLL P4HB MOGAT1 CETP LPL MTTP PNPLA3 APOA4 PNPLA4 PNLIPRP2 CPT2
LIPE CPT1B CES1 PNLIP APOB LIPA SLC27A1 LIPG PNLIPRP1
